esophagitis
Homo sapiens, Harmonizome dataset GeneRIF Biological Term Annotations

Set type: biological term
Association: gene-biological term associations from literature-supported statements describing functions of genes
Measurement: association by literature curation

Genes (52):
PLCE1, GAST, CYP2C19, SOCS3, GSTM1, TP53, NOD1, TGFB1, OCLN, ADIPOQ, EDNRA, ERCC2, IL15, IL13, TRPV1, EDN1, CCL11, RNASE3, CXCL8, POSTN, GSTP1, SOCS1, TLR3, GSTT1, CDKN2A,
PARP14, CLDN1, NR1I2, CCL2, TLR2, CXCR1, OGG1, NR1H4, TSLP, IL13RA2, XRCC1, IL36RN, IL1B, EDNRB, MTHFR, CCL26, MKI67, MUC5AC, CXCR2, COL8A2, DSG1, NGF, IL6, GDNF, CHGA,
ALOX15, DKK1
